retinitis pigmentosa 38
Xenopus laevis, Alliance of Genome Resources disease annotations

A retinitis pigmentosa that has material basis in mutation in the MERTK gene on chromosome 2q13.

Identifier: DOID:0110367
Synonyms: progressive retinal atrophy, MERTK-related; ROD-CONE DYSTROPHY, CHILDHOOD-ONSET; RP38
Parent terms: is a autosomal recessive disease; is a retinitis pigmentosa
Evidence codes: IEA electronic annotation

Associated genes (1):
- mertk.L (MER proto-oncogene, tyrosine kinase L homeolog): implicated via orthology, IEA based on MERTK (Hsa)
